Organism: Drosophila melanogaster
Source: Gene Ontology annotations
Aspect: biological process
Evidence codes: IEA electronic annotation

Genes annotated directly (2):
- Ant2 (Adenine nucleotide translocase 2): involved in, IEA
- sesB (stress-sensitive B): involved in, IEA

GO term: mitochondrial ADP transmembrane transport
The process in which ADP is transported across a mitochondrial membrane, into or out of the mitochondrion.
Identifier: GO:0140021
Parent terms: is a ADP transport; is a purine-containing compound transmembrane transport; is a nucleotide transmembrane transport
